GO term: rRNA (uridine-2'-O-ribose)-methyltransferase activity
Species: Canis lupus familiaris
Database: Gene Ontology annotations
Description: Catalysis of the reaction: a uridine in rRNA + S-adenosyl-L-methionine = a 2'-O-methyluridine in rRNA + S-adenosyl-L-homocysteine + H+.
Identifier: GO:0008650
Synonyms: rRNA (uridine-2'-O-)-methyltransferase activity
Parent terms: is a rRNA (uridine) methyltransferase activity; is a RNA 2'-O-methyltransferase activity
Aspect: molecular function
Evidence codes: IBA biological aspect of ancestor; IEA electronic annotation

Genes annotated directly (2):
- FTSJ3 (FtsJ RNA 2'-O-methyltransferase 3): enables, IBA; IEA
- MRM2 (mitochondrial rRNA methyltransferase 2): enables, IEA
